# j-shaped sella turcica

Organism: Homo sapiens
Source: Harmonizome dataset HPO Gene-Disease Associations
Set type: phenotype
Association: gene-phenotype associations by mapping disease genes to disease phenotypes
Measurement: association by data aggregation

A deformity of the sella turcica whereby the sella extends further anterior than normal such that the anterior clinoid process appears to overhang it, giving the appearance of the letter J on imaging of the skull. (Human Phenotype Ontology, HP_0002680)

Genes (8):
GNPTAB, GUSB, TRIM37, RMRP, IDUA, SLC17A5, PLOD3, ADAMTSL2

Link: http://compbio.charite.de/hpoweb/showterm?id=HP:0002680
